Organism: Gallus gallus
Source: Gene Ontology annotations
Aspect: molecular function
Evidence codes: IBA biological aspect of ancestor; IEA electronic annotation; ISS sequence or structural similarity

Genes annotated directly (3):
- METTL16 (methyltransferase like 16): enables, IEA; ISS
- RC3H2 (ring finger and CCCH-type domains 2): enables, IBA; IEA
- RC3H1 (ring finger and CCCH-type domains 1): enables, IBA; IEA

Genes annotated directly: enables, IEA (7):
- ZC3H12A (zinc finger CCCH-type containing 12A)
- FMR1 (Fragile X messenger ribonucleoprotein 1)
- CSDE1 (cold shock domain containing E1)
- LARP6 (La ribonucleoprotein 6, translational regulator)
- MYH10 (myosin, heavy chain 10, non-muscle)
- ARID5A (AT rich interactive domain 5A (MRF1-like))
- EPRS (glutamyl-prolyl-tRNA synthetase)

Genes annotated directly: enables, IBA (30):
- LOC121109412 (endogenous retrovirus group K member 25 Pol protein-like)
- A0A8V0X0A7
- A0A8V0YIX1
- A0A8V0XDV3
- A0A8V0XUB8
- A0A8V0X900
- LOC107055329 (endogenous retrovirus group K member 18 Pol protein-like)
- A0A8V0XZV9
- LOC121107320 (endogenous retrovirus group K member 10 Gag polyprotein-like)
- A0A8V0XFW7
- A0A8V0YC97
- A0A8V0YGL4
- A0A8V0XT67
- A0A8V0X712
- LOC107052718 (endogenous retrovirus group K member 11 Pol protein)
- A0A8V0XM72
- LOC112530482 (uncharacterized LOC112530482)
- A0A8V1AI46
- A0A8V0Y419
- A0A8V0ZP17
- A0A8V0XSC3
- A0A8V0Y8C3
- A0A8V1AAV0
- A0A8V0WZG5
- LOC770705 (envelope glycoprotein gp95-like)
- A0A8V0XUQ8
- A0A8V0YL38
- A0A8V0X9I4
- A0A8V0YAC2
- A0A8V0XVL7

GO term: RNA stem-loop binding
Binding to a stem-loop in an RNA molecule. An RNA stem-loop is a secondary RNA structure consisting of a double-stranded RNA (dsRNA) stem and a terminal loop.
Identifier: GO:0035613
Synonyms: RNA hairpin binding; RNA hairpin loop binding
Parent terms: is a RNA binding
